# SMAD7 human tf ARCHS4 coexpression

Organism: Homo sapiens
Source: Enrichr library ARCHS4 TFs Coexp
Set type: genes whose expression correlates most with the named gene across public RNA-seq samples
Resource: http://amp.pharm.mssm.edu/archs4

Genes (299):
CTDP1 RELB TPCN1 ARHGAP10 EPOP LILRB4 MMP14 TLNRD1 ARHGEF2 SIGLEC1 GRINA BRD2 CD14 FTL CAPG CTSB HBEGF METRNL SLC43A2 CTSZ HMOX1 USF2 CTSH PDGFB GPR68
INSIG1 C3AR1 MMP9 RAPGEF1 TFE3 CEBPB ABC13-47488600E17.1 SH2B3 KLHL21 FURIN PTGS2 WDR1 PLXND1 VSIG4 IFI30 PLEKHO2 SBNO2 CREG1 SMAD3 MLLT6 DSE TCIRG1 FOSB SRF CXCL3
CD86 LACTB TRAF3 RNASE1 IRAK2 MS4A7 GNA13 JUND FPR3 NR4A3 N4BP1 GRN FOLR2 KIF5B TNFAIP2 CLEC5A TNS3 CCRL2 PLK3 RAB7B CD4 ATXN1L IL13RA1 JUNB SERPINB2
IL1RN KLF16 TNF PI4K2A ITPRIP SIGLEC9 ZNF710 TNFRSF1B KDM2A FLNA PSAP ADAP2 DUSP2 CYFIP1 MIDN FLVCR2 ITGA5 ZDHHC5 STX11 WDR81 NFKB2 SNX8 LGMN ACP5 PLEKHM2
SLC16A3 RNF19B AHRR LASP1 CDKN1A LRP1 FCGRT TEPSIN FOSL2 TAMALIN SMAD6 SPHK1 GPR132 LAMP1 KHNYN EHD4 ARHGAP31 PPP1R18 DUSP5 INHBA CH507-9B2.1 LILRB2 IFNGR2 CSRNP1 FNIP2
PPP1R9B MYO1E HLX MAFK RAB5C TYMP TMEM127 PCYT1A SGK1 LILRB1 IER3 ARID5A PIK3R5 CYP1B1 IL27 AMPD3 GAK MSC OLR1 FAM20C SLC36A1 PDE4A KCNK13 OTUD1 MAP7D1
C1QC THBD ARAP1 PPP1R15B MS4A4A TRAF1 MAN2B1 MXD4 PPIF PIM3 FHOD1 ZNF316 ENG ELL ARHGEF11 TICAM1 MAPKAPK2 GADD45B CH507-42P11.8 TRIP10 CD68 CMKLR1 ETV3 KCNQ1 C1QA
SLAMF8 LILRB5 LHFPL2 RGCC SDF4 MGAT1 STAB1 SLC1A7 LACC1 SRC USP12 NUCB1 SPSB1 KLF4 TYROBP C5AR1 KLF13 DRAM1 ADM NFKBIE SEPTIN9 MYH9 GRAMD1A CXCL8 NOD2
TMEM51 TNIP1 SRXN1 PNPLA6 ZNRF2 PLAUR CD40 TGFBI CCR5 MOGS ICAM1 TBC1D2 DAGLA VAC14 ADORA2A GAA TLN1 NINJ1 SLC2A6 HEXB NPC2 TRAPPC10 CD163L1 NFKB1 LAPTM5
ITGB5 BHLHE40 ABCD1 PPARD GPR84 PILRA SQOR NIPAL4 SLC30A1 ISY1-RAB43 TNFRSF14 ATP13A3 AP5Z1 IER5 SOCS3 RELT SLC15A3 RAB35 DOT1L NR4A2 PTPN1 ARL4C TREM2 CCL3L3 PXDC1
MYO9B CSF1R NPL RAB20 NIBAN2 IL10RA ATP10A RUNX3 CXCL16 SLCO2B1 BMF MEF2D ABHD12 PDXK SLC49A3 TNFAIP3 PLA2G7 REXO1 SIRPA TPP1 SNX9 BCL3 RELA OGFR ATF3
CD163 EMILIN2 RIPK1 MMP19 CTSL CD83 CD274 ABCC1 MAP3K8 MCL1 CTSD EHD1 MAFB PFKFB3 SLAMF7 TGFB1 SEMA6B SH3TC1 FUCA1 TOM1 CHMP4B TSPAN4 CLCN7 CCR1
